Set: Visual areas
Species: Mus musculus (genes given as human orthologs)
Database: Harmonizome dataset Allen Brain Atlas Adult Mouse Brain Tissue Gene Expression Profiles
Set type: tissue
Association: gene-tissue associations by differential expression of gene across tissues
Measurement: gene expression by in situ hybridization

High expression (376):
GAPDH, WDR62, IFITM5, SYP, CD34, SUMO2, SLC14A2, HEATR3, FGF5, MYBL1, FRMD6, EGR2, NR4A1, MATR3, DUSP6, TET3, MERTK, SYN1, PACSIN1, OVOS2P, ANG, OR13A1, HMGCR, ATG4C, ARHGAP32,
GSC2, PIM3, PPP1R3B, BOLL, LTB, HOXD12, CCN1, GPA33, DLG1, MED14, TG, ADRB1, NMD3, OSBPL10, PITX3, ARC, TRIB1, ARL4D, GDF7, BAZ1A, GALNT7, CLEC4F, MAPK10, UBTD2, COX20,
PLEKHA4, DMTN, MPHOSPH6, PER1, FOS, SERINC1, R3HDM2, SH3BP2, DHH, FMR1, DENND5B, FADD, ABCB6, HMX2, B9D2, EGR1, CDH12, MIMS2, UNC13A, ZNF281, CAMK2A, NEIL3, PTK2, PDZRN3, PKNOX2,
WNT9A, AKIRIN1, C2orf80, BHLHE40, EGR3, SKA1, JSRP1, CUEDC1, CAMK1G, IGFN1, IRS2, MTPN, HKDC1, TANC2, FBXO22, VIP, DDX19A, SATB2, MAPK4, METTL25B, ZBTB45, BRINP1, NUDT17, IL23A, UBE2I,
DNAJB5, STARD3, TRIM54, SOX18, DUSP14, AGMAT, SEMA3G, BTBD8, CCAR2, NOP2, CYB5R2, BORCS6, PIGH, STEEP1, MLIP, NRN1, VGLL4, IER5, ASAP1, CUX2, SNCB, FGA, DCTN6, NMRK2, LMTK2,
ANK3, SLC35D4, RNF214, KCNN4, LAMC2, ZDHHC8, XAB2, NPNT, ATRIP, IL17RA, NR4A3, TBC1D30, ARFGEF3, ING2, BANP, PCDHB4, VGF, PPM1H, ZDHHC16, C3orf70, DSN1, ABL1, RAB11FIP4, RTF1, AGXT,
SLC39A8, TRA2A, PPIA, PABPN1L, SSMEM1, TAB3, DCLK1, INSM2, SPRED1, CCDC9, EXOC3L4, MAP9, INTS13, ZNF428, KCNB1, SLAMF6, ARFGAP3, DEF6, PFKM, PHF21B, KIAA1549L, EGLN1, SERTAD1, YBX3, BKGD,
SLC6A16, PTGS2, ZNF426, MCL1, MRPL55, CPXCR1, CD7, TVP23B, DTWD1, TMEM86A, HIF1AN, WDR83, STARD8, LRRC56, NPTX2, USP44, KLHL41, MICAL1, KLF15, LCN12, DIO2, PROCR, FIBIN, NOC4L, POLI,
BMERB1, SAFB, DNAJC28, WHR1, ZNF334, PDE8B, TRAPPC6A, IRX6, GPAM, SH3GL2, PRRG3, DUSP3, UNC50, PAK6, ZNF282, MPIG6B, SMTNL1, DCBLD2, MMGT1, SFXN3, KNSTRN, GATD1, RTBDN, PER2, PDLIM1,
MSRB1, LRRC4C, TMEM217, GPHB5, ACP3, DCTPP1, NDUFAF3, ZC3H10, MAST3, PIP5K1C, OR1B1, DCTN5, SLITRK1, GLT8D2, NECTIN3, RILPL2, CDH19, STX1A, LY6E, PAK5, CAMP, NCKAP1L, KLHDC1, IFI35, KLF9,
ACAP1, OPTC, EIF4EBP1, CSNK1G3, RORB, RNASEH1, CLEC18B, THNSL2, ARPP21, PRCP, SPATS2L, CILK1, SEPTIN1, ST3GAL5, WNT10A, AMMECR1L, DTD2, R3HDM1, JDP2, ALDH3A2, HECW2, ZBTB16, SMIM24, TTLL11, VOPP1,
SDF2L1, YKT6, POLR3H, CDK9, RGS4, GADD45B, PCDHGB3, NECAP2, PHF1, SACK1F, SLC27A5, SNX15, IGSF9B, ZNF22, TTYH3, BRINP3, KRT77, LPCAT4, TAF5L, FBXW7, GALE, MYL4, MAD2L2, CHMP7, ARL13B,
RALY, HHIPL2, YPEL3, HUS1B, RAB4B, CNTN3, HOXC12, CHCHD5, LDAF1, CD40, GLMN, DMRT2, CD47, WDR82, PRAG1, RRM2, STK40, VTI1A, GATAD2A, AFAP1L1, MAFF, MAT2B, SNX12, PEX11A, NAA20,
VPS13A, RAPH1, RAB6A, MAP3K5, SYTL2, ETV5, CLDN23, USP2, KCNH5, PPM1L, PSMB3, LARGE2, LPAR5, TDP1, FHIP1B, JPT2, KIF2C, ACAD10, RGMB, TIMM8B, ANKS1B, TYRP1, FOSB, CPS1, SPAG6,
FKBP1A, SETD3, FAM131A, ZNF655, HLA-A, AP4S1, ELAPOR1, DACT2, TNRC18, MRGPRX2, KALRN, CSRNP3, LAMP5, H2AZ2, NHERF4, SUSD4, CCNT1, MTX1, OAF, SH3RF3, OPN1SW, GDF6, CBX6, RPP25, PPP1R14D,
SNAP25

Low expression (522):
DCK, ENKUR, VPS50, NLRP9, MBD5, UGT2B28, CALR3, PPP1R27, PRPS1L1, SGPP1, CRABP1, NLRC5, ELOF1, ATP2C2, IZUMO1, TXNRD3, RLIG1, POLR3E, WDR55, RNF223, PDGFRL, NOP9, MTR, FBXL21P, C4orf51,
ACY3, SNORC, ECH1, DNAI7, CD74, SLC35A3, ABCC6, HOOK3, ELMO3, SCPEP1, FAM217A, ZNG1A, USP50, SLC39A12, ANGPTL4, DOCK5, MORN2, ENPP4, CHD7, GJB5, NDUFAF1, AIF1L, ABCG2, PI4K2B, SLC16A3,
SLC6A19, PACRGL, USP35, STEAP3, CLHC1, CDKAL1, LRBA, IFT52, LYSMD3, CASP2, ADAM28, STAB1, TBXAS1, BPIFA2, TSPAN4, C9orf85, OSTC, TIMP1, SLC23A3, KCNK7, CR2, PGM1, LHFPL3, KCTD9, MIMS1,
NAPEPLD, STEAP4, ACADSB, CD5L, IGFBP3, MYLK, GMPS, YTHDF2, NATD1, PIGV, H1-8, SKAP1, RFX6, ZNF658, LRRC34, AKAP8, SSC4D, ENTPD2, SLC16A4, MZT2A, TLR7, MLF1, KDM2B, SGCG, ZBTB7C,
P2RY10, GP1BA, MIA2, SAMHD1, ATM, HMGA1, TFAP2E, NBAS, RFK, SNX22, OMP, MS4A13, PCYT2, APOOL, COL11A1, UBLCP1, FLT1, ESPL1, VAV1, SLC25A17, CDH17, MRPS22, HOPX, GLO1, ABHD3,
HCN3, ABHD4, METTL21A, FAM227B, TP53BP2, TMPRSS11A, E4F1, BCS1L, CFAP418, CATSPERB, SIGLEC8, TCTA, PKD2L2, PCBP3, CDKN2A, TGFBR2, LEF1, TOP1MT, MEPCE, KERA, USP54, BMP2K, ZBTB49, ENO4, USP18,
JMJD8, COLEC10, GTF2I, SMS, PEBP4, LY6G5B, SEMA3D, ZBTB20, RSBN1L, IRF1, STKLD1, RPL12, GPRC5B, CCNE2, GBP2, KCNG2, MRPS5, ADI1, C1orf74, SOX13, CAST, SLC6A4, DTD1, ZC2HC1C, CD69,
DPP6, AHCYL2, AAMP, PLD2, LRMDA, TINAG, PGAP1, RASGRP3, TMPRSS6, CYP2E1, LIMK2, AMER1, SLC6A12, AURKB, KCNJ13, MITF, LRCH1, CNIH1, AXL, TCEA3, NGDN, PLEKHN1, CDK18, EFS, CISD2,
PANX3, DBI, GPR139, PTPN13, CLCA2, REPS1, AUNIP, GJB1, SLC6A13, AAR2, ADCY10, POLR2B, PAK2, KIF12, OVCA2, SLC5A3, ATOX1, CYB561D2, ASCC2, PCMTD1, STK32A, SF3A1, RFTN1, KLHL24, LRSAM1,
FBXL4, DDC, RNF128, GPRC5A, SLC2A9, IL13RA2, LDLR, TMEM106C, BORA, DLK1, AIMP2, CD302, ALS2, SRPRB, SARNP, GALM, FAH, MPND, TKT, FGFR1, CES5A, CTXN2, EXOSC3, ALDH1L1, LRRC49,
ITPK1, EMC9, SAR1B, AGPS, TGDS, TMEM207, CHORDC1, GET1, DNAAF9, LILRB4, CLDN2, TCF15, STX2, CRAT, SLC33A1, TMEM186, SLC25A32, MTSS1, RIT1, S100PBP, ARL9, PNPLA6, NACA, MOK, SOX5,
MYO15A, AHCY, HPF1, CMTM5, MRPL41, TMEM225, PLAC8, ATP5PF, DKK4, TBC1D9B, COL4A5, OR2T6, ZNF618, TMX1, STK4, TRAPPC5, TAS2R16, PNPLA5, GSTO1, BCAT2, NDUFS3, AKR1D1, VSX2, MATN1, SPAG1,
COMMD1, WDR46, FZD8, BPIFA1, NTF4, SEZ6L2, AMPD3, SYPL1, ADAMTS5, C11orf97, LTBP1, DHX35, TAPBP, PPCDC, GPR137, PRR5L, CA14, ABCA12, ARL2, ALKBH1, KHK, GABARAP, ICAM1, ETNK1, ERLIN2,
TNIP3, RPP21, TXNIP, P2RY14, CHID1, SIGIRR, KRT28, FAM174C, COL9A1, PLEKHG1, GFAP, ADCY5, GTF3C1, IGDCC4, SLC25A24, BTNL9, CYP1B1, AXIN1, EFEMP1, MSTO1, ATP1A2, DDX59, CD320, HIGD1A, TTN,
LY6G6D, RPL18A, RAB29, HS6ST2, NAA80, PRIM1, TMEM205, SLC28A3, TIMCC, TAS2R7, SLC38A1, RTEL1, RBM4, FFAR2, FMO5, TYW5, CDH3, NEK5, TRMT11, COPA, SERTAD4, SBNO2, TANC1, SPAST, ECSIT,
FADS1, PKNOX1, DGKA, INSL5, TMEM35A, GLB1L3, LDHD, RNASEH2A, ME1, DPYSL3, NIT2, DCTD, HBP1, SMPDL3A, AMY2B, BSG, SERPINB1, PBX3, LAMTOR4, ACTR5, BRMS1L, PIK3IP1, INPP4B, GTPBP10, SULT1C3,
IL17RC, LRRC18, NHP2, SLC22A4, LEO1, PALB2, CCDC34, PPIH, SNED1, TMPRSS12, GLI1, CANX, RAB13, TSHR, FBXO43, GPR37, RPL4, FASTKD3, CAPZA1, LRRC1, QKI, ABCD3, SSR1, FASTK, DIS3L,
MVK, INIP, NHSL1, CYP2J2, FASTKD1, UTP6, STAMBPL1, NAGLU, HDAC11, ACHE, CACNG5, BEX3, ACTBL2, ABCA2, DNAJB4, PLXNB2, TMC4, CAB39L, GLRA1, CHPT1, TRAF3IP2, SLC8A3, ANXA2, TPPP3, PIK3R4,
AFM, ODAD4, PPIE, HCRTR1, ERCC6L, PMCH, NRG4, EXD1, TMEM176A, METTL26, MXRA8, GSDME, KIAA0040, NPC1, HNF4G, P2RX6, SNX20, RADIL, BET1, GTF2H2, GPR101, PIK3R3, SH2D6, BLTP2, MESD,
MED8, CMTM8, SPO11, RASSF2, MMUT, ISCU, MMACHC, HTR2C, PDE6H, ZBTB41, MCM8, CA13, ATP23, AQP4, AURKAIP1, TOP3A, RAF1, ADCYAP1R1, ABCA9, ANAPC2, DISP2, TNK1, KRTCAP2, ZNF263, CASKIN2,
ZFP30, PCBD1, PELO, AARSD1, CRIP3, INTS1, HSD17B2, EMP1, CNPY1, REC8, ABRACL, IDNK, RTRAF, HCK, STX16, IL1B, TARS2, GNL3L, SPATS1, ESRRB, ANKRD65, MAPK3
